clathrin-sculpted glutamate transport vesicle membrane
Mus musculus, Gene Ontology annotations

The lipid bilayer surrounding a clathrin-sculpted glutamate transport vesicle.

Identifier: GO:0060203
Synonyms: clathrin sculpted glutamate constitutive secretory pathway transport vesicle membrane; clathrin sculpted glutamate transport vesicle membrane
Parent terms: is a transport vesicle membrane; is a clathrin-coated vesicle membrane; part of clathrin-sculpted glutamate transport vesicle
Aspect: cellular component
Evidence codes: TAS traceable author statement

Genes annotated directly: located in, TAS (7):
Dnajc5, Otof, Rab3a, Slc17a8, Syn1, Syp, Vamp2
